siRNA processing
Aspergillus nidulans FGSC A4, Gene Ontology annotations

A process leading to the generation of a functional small interfering RNA (siRNA). Includes the cleavage of double-stranded RNA to form small interfering RNA molecules (siRNAs) of 21-23 nucleotides. May also include amplification of the siRNA by RNA-directed RNA polymerase.

Identifier: GO:0030422
Synonyms: chromatin silencing by small RNA, production of guide RNAs; chromatin silencing by small RNA, production of siRNA; production of guide RNAs involved in chromatin silencing by small RNA; production of guide RNAs involved in RNA interference; production of siRNA involved in chromatin silencing by small RNA; production of siRNA involved in post-transcriptional gene silencing by RNA
Parent terms: is a regulatory ncRNA processing
Aspect: biological process
Evidence codes: IBA biological aspect of ancestor

Genes annotated directly (2):
- ANIA_04790 (protein rrpB): involved in, IBA
- ANIA_02717 (protein rrpC): involved in, IBA
